axonemal central apparatus assembly (GO:1904158)
Homo sapiens, miEAA, GO Annotations indirect mature

microRNAs (85):
hsa-miR-1208 hsa-miR-30e-3p hsa-miR-372-3p hsa-miR-6883-5p hsa-miR-423-5p hsa-miR-6127 hsa-miR-93-5p hsa-miR-335-5p hsa-miR-520c-3p hsa-miR-4756-5p hsa-miR-6129 hsa-miR-122-5p hsa-miR-4779 hsa-miR-30a-3p hsa-miR-4772-3p hsa-miR-6764-5p hsa-miR-6726-3p hsa-miR-4728-5p hsa-miR-4284 hsa-miR-4510 hsa-miR-216a-5p hsa-miR-1228-3p hsa-miR-520b-3p hsa-miR-17-5p hsa-miR-6133
hsa-miR-520a-3p hsa-miR-4430 hsa-miR-302b-3p hsa-miR-1304-3p hsa-miR-3157-5p hsa-miR-149-3p hsa-miR-1321 hsa-miR-3652 hsa-miR-5698 hsa-miR-4739 hsa-miR-520h hsa-miR-1249-5p hsa-miR-6760-3p hsa-miR-106a-5p hsa-miR-106b-5p hsa-miR-6787-3p hsa-miR-526b-3p hsa-miR-3135b hsa-miR-6890-3p hsa-miR-520g-3p hsa-miR-20a-5p hsa-miR-151a-5p hsa-miR-30d-3p hsa-miR-2116-3p hsa-miR-150-5p
hsa-miR-151b hsa-miR-186-3p hsa-miR-3184-5p hsa-miR-6840-3p hsa-miR-1234-3p hsa-miR-7107-5p hsa-miR-302e hsa-miR-3116 hsa-miR-24-3p hsa-miR-6499-3p hsa-miR-6736-3p hsa-miR-20b-5p hsa-miR-512-3p hsa-miR-1915-3p hsa-miR-6130 hsa-miR-520d-3p hsa-miR-6800-3p hsa-miR-302c-3p hsa-miR-7109-3p hsa-miR-5589-5p hsa-miR-520e-3p hsa-miR-373-3p hsa-miR-532-3p hsa-miR-6797-5p hsa-miR-302a-3p
hsa-miR-8057 hsa-miR-4726-3p hsa-miR-504-3p hsa-miR-4731-5p hsa-miR-4713-5p hsa-miR-627-3p hsa-miR-519d-3p hsa-miR-6785-5p hsa-miR-302d-3p hsa-miR-143-5p
